# transposon silencing variant

Organism: Caenorhabditis elegans
Source: WormBase phenotype annotations

Animals exhibit variations in the activity of endogenous transposons compared to control. In C. elegans transposon activity is often measured by the rate of reversion of mutations induced by transposon insertions.

Genes whose perturbation gives this phenotype (40):
- aco-2 (putative aconitate hydratase, mitochondrial): (RNAi) WBPaper00006028
- asb-1 (ATP synthase F(0) complex subunit B1, mitochondrial): (RNAi) WBPaper00006028
- asg-1 (putative ATP synthase subunit g 1, mitochondrial): (RNAi) WBPaper00006028
- C08F8.2 (ATP-dependent RNA helicase SUV3 homolog, mitochondrial): (RNAi) WBPaper00006028
- C28A5.1 (Ig-like domain-containing protein): (RNAi) WBPaper00006028
- C28A5.2 (REJ domain-containing protein): (RNAi) WBPaper00006028
- D2096.14 (ncRNA): (RNAi) WBPaper00006028
- dcr-1 (Death-promoting deoxyribonuclease): (allele) WBPaper00024573
- drsh-1 (Ribonuclease 3): (allele) WBPaper00024573
- eef-1G (putative elongation factor 1-gamma): (RNAi) WBPaper00006028
- F17C11.14 (ncRNA): (RNAi) WBPaper00006028
- F17C11.15 (ncRNA): (RNAi) WBPaper00006028
- F55F8.3 (Periodic tryptophan protein 2 homolog): (RNAi) WBPaper00006028
- H06I04.3 (Putative rRNA methyltransferase;rRNA methyltransferase): (RNAi) WBPaper00006028
- idha-1 (putative isocitrate dehydrogenase): (RNAi) WBPaper00006028
- K07A12.5 (MBD domain-containing protein;Pre-mRNA-splicing factor SLU7;Pre-mRNA-splicing factor SYF2): (RNAi) WBPaper00006028
- K07C5.12 (ncRNA): (RNAi) WBPaper00006028
- lgc-31 (Neur_chan_memb domain-containing protein;Neurotransmitter-gated ion-channel transmembrane domain-containing protein): (RNAi) WBPaper00006028
- lias-1 (Lipoyl synthase, mitochondrial): (RNAi) WBPaper00006028
- mut-16 (MUTator): (RNAi) WBPaper00006028; (RNAi) WBPaper00006203
- mut-7 (Exonuclease mut-7): (allele) WBPaper00031962
- nap-1 (Nucleosome assembly protein 1-like 1): (RNAi) WBPaper00006028
- nol-56 (Nucleolar protein 56): (RNAi) WBPaper00006028
- nol-58 (Nop domain-containing protein): (RNAi) WBPaper00006028
- npp-4 (Nucleoporin p58/p45): (RNAi) WBPaper00006028
- pab-1 (Polyadenylate-binding protein): (RNAi) WBPaper00006028
- pash-1 (DRBM domain-containing protein): (allele) WBPaper00024573
- phb-2 (Mitochondrial prohibitin complex protein 2): (RNAi) WBPaper00006028
- ppw-2 (Piwi domain-containing protein): (RNAi) WBPaper00006028
- prg-1 (Piwi-like protein 1): (allele) WBPaper00031962
- rae-1 (mRNA export factor rae-1): (RNAi) WBPaper00006028
- rde-2 (CABIT domain-containing protein;SH2 domain-containing protein): (allele) WBPaper00003711
- rde-3 (PAP-associated domain-containing protein): (allele) WBPaper00003711
- rpl-36 (Large ribosomal subunit protein eL36): (RNAi) WBPaper00006028
- rpl-38 (Large ribosomal subunit protein eL38): (RNAi) WBPaper00006028
- tin-44 (putative mitochondrial import inner membrane translocase subunit tin-44): (RNAi) WBPaper00006028
- trmt-6 (tRNA (adenine(58)-N(1))-methyltransferase non-catalytic subunit TRM6): (RNAi) WBPaper00006028
- tufm-1 (Elongation factor Tu, mitochondrial): (RNAi) WBPaper00006028
- ucr-2.3 (Peptidase M16 N-terminal domain-containing protein): (RNAi) WBPaper00006028
- Y77E11A.7 (Dynein heavy chain;Dynein heavy chain 1, axonemal;PHD finger protein 10;SET domain-containing protein): (RNAi) WBPaper00006028

Further genes annotated to more specific terms (1):
- prde-1 (piRNA biogenesis factor prde-1)

Identifier: WBPhenotype:0000745
Parent terms: is a maintenance of gene silencing variant
Child terms with annotated genes: endogenous transposase levels increased (3)
